microRNA set: GO0001537 n acetylgalactosamine 4 o sulfotransferase activity
Species: Homo sapiens
Database: miEAA, miRWalk GO mature

microRNAs (9):
hsa-miR-1-3p hsa-miR-106a-5p hsa-miR-124-3p hsa-miR-17-5p hsa-miR-186-5p hsa-miR-193b-3p hsa-miR-335-5p hsa-miR-92a-3p hsa-miR-98-5p
